negative regulation of ripoptosome assembly involved in necroptotic process (GO:1902443)
Mus musculus, miEAA, GO Annotations indirect mature

microRNAs (28):
mmu-miR-466j, mmu-miR-330-5p, mmu-miR-326-3p, mmu-miR-466i-3p, mmu-miR-136-5p, mmu-miR-466l-5p, mmu-miR-181a-5p, mmu-miR-466h-5p, mmu-miR-3064-5p, mmu-miR-3085-3p, mmu-miR-1306-5p, mmu-miR-669m-5p, mmu-miR-466k, mmu-miR-466d-5p, mmu-miR-216b-5p, mmu-miR-466f-5p, mmu-miR-706, mmu-miR-329-3p, mmu-miR-362-3p, mmu-miR-216a-5p, mmu-miR-466m-5p, mmu-miR-34b-5p, mmu-miR-466i-5p, mmu-miR-143-3p, mmu-miR-466f,
mmu-miR-466n-5p, mmu-miR-149-5p, mmu-miR-340-5p
